# SOX9 (SRY-box transcription factor 9) (part 2 of 2)

Organism: Homo sapiens
Source: TFLink, small- and large-scale evidence

Targets, continued:
MTPAP MTR MTRES1 MTRF1 MTRF1L MTRFR MTRR MTSS1 MTSS2 MTTP MTURN MTX3 MUC1 MUC13 MUL1 MUS81 MVD MVK MVP MX1 MXD3 MXD4 MXI1 MYADM MYBL1
MYC MYCBP MYCBP2 MYDGF MYG1 MYH10 MYH14 MYH9 MYL11 MYL12A MYL12B MYL5 MYL6 MYL6B MYLIP MYO10 MYO15A MYO15B MYO18A MYO19 MYO1A MYO1B MYO1D MYO1E MYO5B
MYO5C MYO6 MYO9B MYOM3 MYPOP MYRF MYSM1 MYT1 MYZAP MZF1 MZT1 MZT2A MZT2B N4BP2 N4BP2L2 NAA15 NAA20 NAA38 NAA40 NAA60 NAA80 NAALADL2 NAB1 NAB2 NABP1
NABP2 NACA NACC1 NADK NADK2 NAE1 NAF1 NAGA NAGLU NAGPA NAIF1 NAMPT NANOS1 NANP NANS NAP1L4 NAPA NAPB NAPEPLD NAPG NARF NARS1 NARS2 NASP NAT10
NAT9 NATD1 NAV1 NAXD NBAS NBDY NBEAL2 NBL1 NBN NCAPD2 NCAPD3 NCAPG NCAPG2 NCAPH2 NCBP1 NCBP2 NCBP2AS2 NCBP3 NCDN NCK1 NCLN NCOA2 NCOA3 NCOA5 NCOA6
NCOR1 NCOR2 NCSTN NDC1 NDC80 NDE1 NDFIP2 NDOR1 NDRG3 NDRG4 NDST2 NDUFA10 NDUFA11 NDUFA12 NDUFA13 NDUFA2 NDUFA3 NDUFA5 NDUFA6 NDUFA7 NDUFA9 NDUFAB1 NDUFAF1 NDUFAF2 NDUFAF3
NDUFAF4 NDUFAF5 NDUFAF6 NDUFAF7 NDUFAF8 NDUFB1 NDUFB10 NDUFB11 NDUFB5 NDUFB6 NDUFB7 NDUFB9 NDUFC1 NDUFC2 NDUFC2-KCTD14 NDUFS1 NDUFS2 NDUFS3 NDUFS4 NDUFS5 NDUFS6 NDUFS7 NDUFS8 NDUFV1 NDUFV2
NEBL NECAB3 NECAP1 NECAP2 NECTIN1 NECTIN2 NECTIN3 NECTIN4 NEDD1 NEDD4 NEDD4L NEDD8 NEDD8-MDP1 NEIL1 NEIL2 NEK10 NEK11 NEK2 NEK4 NEK5 NEK7 NEK9 NELFA NELFB NELFE
NEMF NEMP1 NEMP2 NEO1 NES NET1 NEURL2 NEURL4 NF1 NF2 NFAT5 NFATC2IP NFATC3 NFATC4 NFE2L1 NFE2L2 NFE2L3 NFIB NFIC NFIL3 NFIX NFKB1 NFKB2 NFKBIA NFKBIB
NFKBID NFKBIL1 NFKBIZ NFS1 NFX1 NFXL1 NFYA NFYC NGDN NGLY1 NGRN NHERF1 NHLRC1 NHLRC3 NHP2 NHS NHSL1 NIBAN3 NIF3L1 NINJ1 NIP7 NIPA1 NIPA2 NIPAL1 NIPAL2
NIPAL3 NIPBL NIPSNAP1 NIPSNAP2 NIPSNAP3A NIT1 NKAIN4 NKAP NKAPD1 NKIRAS1 NKIRAS2 NKTR NKX3-2 NLE1 NLGN2 NLK NLN NME1 NME2 NME3 NME6 NME7 NMNAT1 NMRAL1 NMRK1
NMT1 NMU NNT NOA1 NOC2L NOC3L NOC4L NOCT NOD1 NOL10 NOL11 NOL12 NOL4L NOL6 NOL7 NOL8 NOL9 NOLC1 NOM1 NONO NOP10 NOP14 NOP16 NOP2 NOP53
NOP56 NOP9 NOS3 NOSIP NOTCH1 NOTUM NOVA1 NOXA1 NOXO1 NPAS1 NPAT NPC1 NPC2 NPEPPS NPHP1 NPHP3 NPHP4 NPIPB2 NPL NPLOC4 NPM1 NPM3 NPPB NPRL2 NPTN
NPW NR0B2 NR1D2 NR1H2 NR1H3 NR2C1 NR2C2 NR2E3 NR2F1 NR2F2 NR2F6 NR3C2 NR4A1 NR4A2 NR5A1 NR5A2 NR6A1 NRARP NRAS NRBF2 NRBP2 NRDC NRF1 NRG2 NRL
NRM NRP1 NRXN2 NSA2 NSD2 NSD3 NSDHL NSFL1C NSL1 NSMAF NSMCE2 NSMCE3 NSMCE4A NSRP1 NSUN4 NSUN5 NSUN6 NSUN7 NT5C2 NT5DC1 NT5DC2 NT5DC3 NTAN1 NTAQ1 NTHL1
NTMT1 NTSR1 NUAK2 NUBP2 NUCB1 NUCB2 NUCKS1 NUCLEOLIN NUDC NUDCD1 NUDCD2 NUDCD3 NUDT1 NUDT15 NUDT16 NUDT16L1 NUDT17 NUDT18 NUDT19 NUDT2 NUDT21 NUDT3 NUDT4 NUDT4B NUDT6
NUDT8 NUDT9 NUF2 NUFIP1 NUFIP2 NUMA1 NUMB NUP107 NUP133 NUP153 NUP155 NUP160 NUP188 NUP205 NUP214 NUP37 NUP42 NUP50 NUP54 NUP58 NUP62 NUP85 NUP88 NUP93 NUP98
NUS1 NUTF2 NUTM1 NVL NWD1 NXF1 NXN NXPE1 NXPE3 NXPH3 NXT1 NYAP1 OARD1 OAS3 OAT OAZ1 OAZ2 OAZ3 OBP2B ODAD1 ODAD3 ODAD4 ODC1 ODF2 ODR4
OFD1 OGA OGDH OGFOD1 OGFOD2 OGG1 OGT OIP5 OMA1 ONECUT2 OPA1 OPA3 OR13J1 OR9A4 ORAI3 ORC1 ORC2 ORC3 ORC5 ORC6 ORMDL1 ORMDL2 ORMDL3 OS9 OSBP
OSBP2 OSBPL10 OSBPL11 OSBPL1A OSBPL2 OSBPL3 OSBPL7 OSBPL8 OSCAR OSCP1 OSER1 OSGIN1 OSR2 OST4 OSTF1 OSTM1 OTUB1 OTUB2 OTUD1 OTUD3 OTUD4 OTUD5 OTUD6B OTUD7B OTULIN
OTULINL OTX1 OVCA2 OVOL1 OVOL2 OXA1L OXLD1 OXNAD1 OXR1 OXSM OXSR1 P2RX4 P2RY2 P3H2 P4HA1 P4HB P4HTM PA2G4 PAAF1 PABIR1 PABPC1 PABPC1L PABPC4 PABPN1 PACRGL
PACS2 PACSIN2 PADI1 PADI2 PAF1 PAFAH1B2 PAFAH1B3 PAFAH2 PAG1 PAGR1 PAICS PAIP2 PAIP2B PAK1 PAK2 PAK4 PAK6 PALB2 PALD1 PALLD PALS1 PAN2 PAN3 PANK2 PANK3
PANK4 PANX1 PAPOLG PAPSS1 PAQR4 PAQR5 PARD6B PARK7 PARN PARP1 PARP10 PARP14 PARP16 PARP2 PARP3 PARP4 PARP8 PARPBP PARS2 PASK PATJ PATL1 PATL2 PATZ1 PAWR
PAXBP1 PAXIP1 PAXX PBX1 PBX3 PC PCBD2 PCBP1 PCBP2 PCBP4 PCCA PCCB PCDH1 PCED1A PCED1B PCF11 PCGF2 PCID2 PCIF1 PCLAF PCLO PCM1 PCNA PCNP PCNT
PCNX3 PCNX4 PCSK4 PCSK5 PCSK7 PCYOX1 PCYOX1L PCYT1A PCYT2 PDAP1 PDCD10 PDCD11 PDCD2L PDCD5 PDCD6 PDCD7 PDCL PDCL3 PDE3B PDE4A PDE5A PDE6D PDE7A PDE8A PDGFA
PDHA1 PDHB PDIA3 PDIA4 PDIA5 PDIA6 PDIK1L PDK2 PDK4 PDLIM5 PDP1 PDP2 PDPR PDRG1 PDS5A PDS5B PDSS1 PDSS2 PDX1 PDXDC1 PDXK PDXP PDZD7 PEAK1 PECAM1
PEDS1 PEDS1-UBE2V1 PEF1 PELI1 PEMT PEPD PER1 PER2 PER3 PERP PES1 PET100 PET117 PEX1 PEX10 PEX11A PEX12 PEX13 PEX14 PEX16 PEX19 PEX3 PEX39 PEX6 PF4
PFAS PFDN2 PFDN4 PFDN5 PFDN6 PFKFB3 PFKFB4 PFKL PFN1 PFN3 PGAM1 PGAM5 PGAP2 PGAP3 PGAP4 PGBD1 PGBD2 PGBD4 PGC PGCKA1 PGD PGGHG PGGT1B PGK1 PGM2
PGM2L1 PGM3 PGP PGPEP1 PGS1 PHACTR4 PHAF1 PHAX PHB1 PHB2 PHF1 PHF12 PHF13 PHF14 PHF20L1 PHF21A PHF23 PHF3 PHF5A PHF6 PHF7 PHF8 PHGDH PHGR1 PHIP
PHKA2 PHKB PHKG2 PHLDA1 PHLDA2 PHLDB1 PHLPP1 PHPT1 PHRF1 PHTF2 PHYHIP PHYKPL PI3 PI4K2A PI4K2B PI4KA PIAS1 PIAS3 PIAS4 PIBF1 PICALM PIDD1 PIERCE1 PIERCE2 PIEZO1
PIF1 PIGA PIGB PIGBOS1 PIGC PIGG PIGH PIGL PIGN PIGO PIGP PIGS PIGT PIGU PIGV PIGW PIGY PIGZ PIH1D1 PIH1D2 PIK3AP1 PIK3C2A PIK3C2B PIK3CA PIK3CB
PIK3R1 PIK3R3 PIKFYVE PIM1 PIM2 PIMREG PIN1 PINLYP PINX1 PIP4K2B PIP4K2C PIP4P1 PIP4P2 PIP5K1A PIP5K1B PIP5K1C PIP5KL1 PIPOX PISD PITPNC1 PITPNM1 PITPNM2 PITRM1 PITX1 PITX2
PIWIL1 PJA2 PJVK PKD2 PKDCC PKM PKMYT1 PKN2 PKN3 PKNOX1 PKP2 PKP4 PLA2G12A PLA2G15 PLA2G2E PLA2G4B PLA2R1 PLAA PLAAT2 PLAAT5 PLAC1 PLAC8 PLAG1 PLAGL2 PLCB2
PLCB3 PLCH1 PLCL2 PLCXD2 PLD1 PLD3 PLD6 PLEC PLEKHA1 PLEKHA3 PLEKHA6 PLEKHA7 PLEKHA8 PLEKHB1 PLEKHF2 PLEKHG1 PLEKHG2 PLEKHG5 PLEKHH1 PLEKHH2 PLEKHH3 PLEKHM2 PLEKHM3 PLEKHN1 PLGRKT
PLIN3 PLK1 PLK2 PLK3 PLK4 PLLP PLOD3 PLPBP PLPP1 PLPP3 PLPP5 PLPP6 PLS1 PLSCR1 PLSCR3 PLXDC1 PLXNA2 PLXNA3 PLXNB2 PM20D2 PMAIP1 PMEL PMEPA1 PMF1 PMM2
PMPCA PMPCB PMS1 PMS2 PMVK PNISR PNKD PNKP PNMA1 PNMT PNN PNP PNPLA2 PNPLA6 PNPLA7 PNPLA8 PNPO PNPT1 PNRC2 POC1A POC1B POC5 POFUT1 POFUT3 POFUT4
POGK POGLUT1 POGLUT2 POGLUT3 POGZ POLB POLD2 POLD3 POLD4 POLDIP2 POLDIP3 POLE POLE3 POLG POLG2 POLH POLM POLQ POLR1A POLR1B POLR1C POLR1D POLR1F POLR1G POLR1H
POLR2A POLR2C POLR2F POLR2G POLR2H POLR2I POLR2J3 POLR2K POLR2L POLR2M POLR3A POLR3B POLR3C POLR3E POLR3F POLR3GL POLR3H POLR3K POM121 POM121C POMGNT2 POMK POMP POMT1 POMT2
PON3 POP1 POP7 POR POT1 POU2AF1 POU2F1 POU2F2 POU3F1 POU3F2 PPA2 PPAT PPCDC PPCS PPDPF PPFIA1 PPFIA3 PPFIBP1 PPFIBP2 PPHLN1 PPIA PPIB PPIC PPID PPIF
PPIG PPIH PPIL2 PPIL3 PPIL4 PPIP5K2 PPM1B PPM1D PPM1G PPM1H PPM1K PPM1L PPME1 PPOX PPP1CA PPP1CB PPP1CC PPP1R11 PPP1R12A PPP1R12B PPP1R12C PPP1R13L PPP1R14B PPP1R15B PPP1R16A
PPP1R18 PPP1R2 PPP1R35 PPP1R37 PPP1R3D PPP1R3F PPP1R7 PPP1R8 PPP1R9B PPP2R1A PPP2R2A PPP2R2D PPP2R3B PPP2R3C PPP2R5A PPP2R5B PPP2R5C PPP2R5D PPP2R5E PPP3CB PPP3CC PPP3R1 PPP4R2 PPP4R3A PPP4R3B
PPP5C PPP5D1P PPP6C PPP6R1 PPP6R3 PPRC1 PPT2 PPTC7 PPWD1 PQBP1 PRADC1 PRAME PRC1 PRCC PRCP PRDM1 PRDM10 PRDM11 PRDM2 PRDM4 PRDM5 PRDX2 PRDX3 PRDX5 PRDX6
PREB PRELID1 PRELID2 PRELID3A PREP PREPL PRICKLE3 PRICKLE4 PRIM1 PRIM2 PRKAB2 PRKACA PRKAG2 PRKAR1A PRKCD PRKCE PRKCG PRKCH PRKCI PRKCQ PRKCSH PRKCZ PRKD2 PRKDC PRKN
PRKRA PRKRIP1 PRMT1 PRMT2 PRMT2IP PRMT3 PRMT5 PRMT7 PRMT9 PRNP PROCR PROKR1 PROM2 PRORP PROS1 PROSER2 PROSER3 PRPF18 PRPF19 PRPF3 PRPF31 PRPF38A PRPF38B PRPF4 PRPF40A
PRPF6 PRPSAP1 PRPSAP2 PRR11 PRR12 PRR13 PRR14 PRR15 PRR15L PRR3 PRR36 PRR5L PRR7 PRRC1 PRRC2B PRRG2 PRRG4 PRRT1 PRRT1B PRRT2 PRRT4 PRSS12 PRSS22 PRSS3 PRSS8
PRUNE1 PSAT1 PSCA PSD PSD4 PSEN1 PSIP1 PSKH1 PSMA1 PSMA2 PSMA3 PSMA4 PSMA5 PSMA7 PSMB1 PSMB10 PSMB3 PSMB4 PSMB5 PSMB6 PSMB7 PSMB8 PSMB9 PSMC1 PSMC2
PSMC3 PSMC3IP PSMC4 PSMC5 PSMD1 PSMD11 PSMD12 PSMD13 PSMD14 PSMD3 PSMD4 PSMD5 PSMD6 PSMD7 PSMD8 PSMD9 PSME2 PSME3 PSME3IP1 PSME4 PSMF1 PSMG2 PSMG3 PSMG4 PSORS1C1
PSPC1 PSPH PSRC1 PTAR1 PTBP1 PTBP3 PTCD1 PTCD2 PTCD3 PTDSS1 PTDSS2 PTEN PTGER4 PTGES2 PTGES3 PTGR3 PTGS2 PTK2 PTK2B PTK6 PTK7 PTMA PTOV1 PTP4A2 PTPA
PTPDC1 PTPN1 PTPN11 PTPN12 PTPN13 PTPN14 PTPN18 PTPN21 PTPN3 PTPN6 PTPRA PTPRG PTPRH PTPRK PTPRO PTRH1 PTRH2 PTRHD1 PUM1 PUM2 PUM3 PURA PURB PUS1 PUS10
PUS7 PUS7L PUSL1 PVR PVRIG PWP1 PWWP2A PXK PXMP2 PXMP4 PXT1 PXYLP1 PYCR2 PYCR3 PYGB PYGL PYGO2 PYM1 PYROXD1 PYROXD2 PYURF PYY QPCT QPCTL QRICH1
QRSL1 QTRT1 QTRT2 R3HCC1 R3HDM1 R3HDM2 RAB10 RAB11A RAB11B RAB11FIP4 RAB12 RAB14 RAB17 RAB18 RAB1A RAB1B RAB20 RAB21 RAB22A RAB24 RAB27A RAB28 RAB29 RAB2B RAB30
RAB31 RAB34 RAB37 RAB39A RAB3A RAB3D RAB3GAP1 RAB3GAP2 RAB3IL1 RAB3IP RAB40B RAB40C RAB4A RAB4B RAB5A RAB5B RAB5C RAB5IF RAB6A RAB6B RAB7A RAB8A RAB8B RABAC1 RABEP2
RABEPK RABGAP1L RABGEF1 RABGGTA RABGGTB RABIF RABL2A RABL2B RABL6 RAC1 RAC3 RACK1 RAD1 RAD18 RAD21 RAD23B RAD51 RAD51B RAD51D RAD52 RAD54L RAD9A RAD9B RAE1 RAF1
RAG1 RAI14 RALA RALB RALBP1 RALGAPA2 RALGAPB RALGDS RALGPS1 RALY RAMAC RAN RANBP1 RANBP10 RANBP17 RANBP2 RANBP6 RANBP9 RANGAP1 RAP2A RAP2B RAPGEF1 RAPGEF2 RAPGEF6 RAPH1
RARA RARS1 RARS2 RASA1 RASA3 RASAL2 RASD1 RASEF RASGRF1 RASGRF2 RASGRP3 RASIP1 RASL11A RASL12 RASSF1 RASSF10 RASSF6 RASSF7 RASSF8 RAVER1 RB1 RB1CC1 RBBP4 RBBP5 RBBP6
RBBP8 RBBP8NL RBCK1 RBFA RBFOX2 RBIS RBKS RBL1 RBL2 RBM10 RBM12 RBM12B RBM14 RBM15 RBM15B RBM17 RBM18 RBM19 RBM22 RBM25 RBM27 RBM28 RBM34 RBM38 RBM39
RBM4 RBM42 RBM45 RBM47 RBM48 RBM4B RBM6 RBM8A RBMX RBMX2 RBMXL1 RBP5 RBSN RBX1 RC3H1 RC3H2 RCAN1 RCAN3 RCBTB1 RCBTB2 RCC1 RCC1L RCCD1 RCE1 RCHY1
RCL1 RCN2 RCOR1 RCOR2 RCSD1 RDH10 RDH14 RDH5 RECQL RECQL4 RECQL5 REEP5 REEP6 REL RELA RELB RELCH RELL1 RELT REPIN1 RER1 RERE RESF1 REST RETNLB
RETREG2 RETREG3 RETSAT REV1 REV3L REX1BD REXO1 REXO2 REXO4 REXO5 RFC1 RFC2 RFC3 RFESD RFFL RFK RFLNA RFT1 RFWD3 RFX1 RFX2 RFX4 RFX5 RFXANK RGL1
RGL2 RGMB RGR RGS12 RGS14 RGS16 RGS2 RGS20 RGS3 RGS5 RGS9 RGS9BP RHBDD2 RHBDD3 RHBDF1 RHCE RHCG RHEB RHOB RHOBTB3 RHOD RHOF RHOG RHOQ RHOT1
RHOT2 RHPN1 RHPN2 RIBC1 RIC1 RIC8A RIC8B RICTOR RIDA RIF1 RILP RILPL1 RILPL2 RIMKLA RIMOC1 RIN1 RING1 RINL RINT1 RIOX1 RIOX2 RIPK1 RIPK4 RITA1 RLBP1
RLF RLIG1 RLIM RMC1 RMDN1 RMDN3 RMI1 RMI2 RMND1 RMND5A RMND5B RMP64 RNASEH1 RNASEH2A RNASEH2B RNASEH2C RNASEK RNASEK-C17orf49 RNASET2 RND1 RND3 RNF10 RNF113A RNF114 RNF115
RNF121 RNF123 RNF125 RNF128 RNF13 RNF130 RNF139 RNF14 RNF141 RNF144B RNF145 RNF151 RNF157 RNF166 RNF168 RNF169 RNF181 RNF185 RNF187 RNF19A RNF19B RNF207 RNF208 RNF213 RNF214
RNF216 RNF220 RNF223 RNF224 RNF225 RNF24 RNF25 RNF26 RNF31 RNF34 RNF38 RNF40 RNF41 RNF44 RNF5 RNF6 RNF7 RNFT1 RNFT2 RNGTT RNH1 RNMT RNPEP RNPEPL1 RO60
ROBO1 ROBO3 ROCK1 ROCK2 ROGDI ROM1 ROMO1 ROPN1B ROPN1L ROR1 RP2 RP9 RPA1 RPA2 RPA3 RPAIN RPAP1 RPAP2 RPAP3 RPE65 RPF2 RPGRIP1L RPIA RPL10 RPL10A
RPL11 RPL12 RPL13 RPL13A RPL14 RPL15 RPL18 RPL18A RPL19 RPL21 RPL22 RPL22L1 RPL23 RPL23A RPL24 RPL26 RPL27 RPL27A RPL28 RPL3 RPL31 RPL32 RPL34 RPL35 RPL35A
RPL36A RPL36A-HNRNPH2 RPL36AL RPL37 RPL38 RPL3L RPL41 RPL5 RPL6 RPL7A RPL8 RPL9 RPLP0 RPLP1 RPLP2 RPN1 RPN2 RPP14 RPP25L RPP30 RPP40 RPRD1B RPS10 RPS10-NUDT3 RPS11
RPS12 RPS13 RPS14 RPS15 RPS15A RPS16 RPS17 RPS18 RPS19 RPS19BP1 RPS2 RPS20 RPS21 RPS23 RPS24 RPS25 RPS27 RPS27A RPS27L RPS28 RPS29 RPS3 RPS3A RPS6 RPS6KA1
RPS6KA4 RPS6KA5 RPS6KB2 RPS6KC1 RPS7 RPS8 RPS9 RPSA RPTOR RPUSD1 RPUSD2 RPUSD4 RRAGA RRAGB RRAGC RRAS RRAS2 RRBP1 RREB1 RRM1 RRM2 RRM2B RRN3 RRP1 RRP12
RRP15 RRP1B RRP36 RRP7A RRP8 RRP9 RRS1 RSAD1 RSAD2 RSBN1L RSF1 RSL1D1 RSL24D1 RSPH14 RSPRY1 RSRC1 RSRC2 RSRP1 RSU1 RTCA RTCB RTEL1-TNFRSF6B RTF1 RTF2 RTKN
RTKN2 RTL10 RTL8A RTN3 RTN4 RTN4IP1 RTN4R RTRAF RTTN RUBCN RUFY1 RUFY2 RUFY3 RUMY1 RUMY2 RUNX1 RUSC2 RUSF1 RUVBL2 RWDD1 RWDD2A RWDD3 RWDD4 RXFP2 RXFP4
RXRA RXYLT1 S100A1 S100A10 S100A11 S100A13 S100A2 S100A5 S100A6 S100P S100PBP SAAL1 SAC3D1 SACK1A SACK1D SACK1E SACK1G SACM1L SAE1 SALL4 SAMD10 SAMD11 SAMD12 SAMD13 SAMD4A
SAMD4B SAMD8 SAMM50 SAMTOR SANBR SAP130 SAP18 SAP30BP SAP30L SAPCD2 SAR1A SAR1B SARNP SARS2 SART1 SART3 SASH1 SASS6 SATB1 SAV1 SAXO1 SAXO6 SBDS SBNO1 SC5D
SCAF1 SCAF11 SCAF4 SCAF8 SCAI SCAMP1 SCAMP2 SCAMP3 SCAMP5 SCAND1 SCAP SCAPER SCARB2 SCARF2 SCD SCEL SCFD1 SCFD2 SCGB2B2 SCLT1 SCLY SCN1B SCN4B SCN8A SCNM1
SCNN1A SCO2 SCP2 SCRN2 SCRT1 SCUBE2 SCX SCYL3 SDAD1 SDC1 SDC4 SDCBP2 SDE2 SDF2L1 SDF4 SDHAF1 SDHAF2 SDHAF3 SDHAF4 SDHB SDHC SDHD SDR39U1 SDR42E1 SEC11C
SEC13 SEC14L1 SEC14L2 SEC22A SEC22B SEC23A SEC23B SEC23IP SEC24A SEC24B SEC24C SEC24D SEC31A SEC61A1 SEC61A2 SEC61B SEC61G SEC62 SEC63 SECISBP2 SECISBP2L SEH1L SEL1L SEL1L2 SELENBP1
SELENOH SELENOI SELENOK SELENOO SELENOP SELENOS SELENOW SEMA3C SEMA3F SEMA4A SEMA4B SEMA4D SEMA4F SEMA6A SEMA6C SENP5 SENP6 SENP7 SEPHS1 SEPTIN1 SEPTIN10 SEPTIN11 SEPTIN2 SEPTIN5 SEPTIN6
SEPTIN7 SEPTIN8 SEPTIN9 SERAC1 SERF2 SERGEF SERINC4 SERP1 SERPINA3 SERPINB1 SERPINB8 SERPINB9 SERPINI1 SERTAD1 SERTAD2 SERTAD3 SESN1 SESN2 SESN3 SET SETD1A SETD1B SETD2 SETD3 SETD5
SETD6 SETDB1 SETDB2 SETX SEZ6L2 SF1 SF3A1 SF3A2 SF3A3 SF3B1 SF3B2 SF3B3 SF3B4 SF3B5 SF3B6 SFN SFPQ SFR1 SFSWAP SFT2D1 SFT2D2 SFTA2 SFXN2 SFXN3 SFXN5
SGF29 SGK1 SGK2 SGK3 SGMS1 SGMS2 SGO1 SGO2 SGPL1 SGPP2 SGSM2 SGTA SGTB SH2B1 SH2B2 SH2D2A SH2D3A SH2D4B SH2D6 SH3BGRL2 SH3BGRL3 SH3BP2 SH3BP5L SH3D19 SH3GL1
SH3GLB1 SH3GLB2 SH3KBP1 SH3RF1 SH3RF2 SH3TC1 SH3TC2 SHANK2 SHARPIN SHB SHC1 SHC3 SHCBP1 SHF SHH SHISA4 SHISA5 SHISA8 SHKBP1 SHLD1 SHLD3 SHMT1 SHOC2 SHROOM1 SHROOM3
SIAH2 SIDT2 SIGIRR SIGMAR1 SIK2 SIKE1 SIL1 SIM2 SIN3A SIPA1L1 SIPA1L3 SIRAL1 SIRT1 SIRT2 SIRT3 SIRT4 SIRT5 SIVA1 SIX5 SKA1 SKA2 SKA3 SKAP1 SKI SKIC2
SKIC3 SKIC8 SKIL SKP2 SLBP SLC10A3 SLC10A7 SLC11A2 SLC12A2 SLC12A4 SLC12A7 SLC12A8 SLC12A9 SLC15A2 SLC15A4 SLC16A3 SLC16A7 SLC17A5 SLC17A6 SLC17A7 SLC17A9 SLC18B1 SLC19A2 SLC1A1 SLC1A4
SLC1A5 SLC22A11 SLC22A23 SLC22A4 SLC22A5 SLC24A1 SLC25A1 SLC25A10 SLC25A12 SLC25A13 SLC25A15 SLC25A16 SLC25A17 SLC25A19 SLC25A21 SLC25A22 SLC25A23 SLC25A25 SLC25A27 SLC25A28 SLC25A29 SLC25A3 SLC25A32 SLC25A33 SLC25A35
SLC25A36 SLC25A39 SLC25A4 SLC25A40 SLC25A42 SLC25A45 SLC25A51 SLC26A2 SLC26A6 SLC27A2 SLC27A4 SLC27A5 SLC2A1 SLC2A4RG SLC2A6 SLC2A8 SLC30A1 SLC30A4 SLC30A5 SLC30A6 SLC30A9 SLC31A1 SLC31A2 SLC33A1 SLC33A2
SLC35A2 SLC35A3 SLC35A4 SLC35A5 SLC35B3 SLC35B4 SLC35D2 SLC35D3 SLC35E1 SLC35E2A SLC35E2B SLC35E4 SLC35F2 SLC35F5 SLC35F6 SLC35G1 SLC35G2 SLC35H1 SLC37A3 SLC38A1 SLC38A10 SLC38A12 SLC38A2 SLC38A6 SLC38A9
SLC39A1 SLC39A10 SLC39A11 SLC39A14 SLC39A3 SLC39A9 SLC3A2 SLC41A2 SLC44A1 SLC44A2 SLC45A4 SLC46A3 SLC47A2 SLC4A1AP SLC4A2 SLC4A7 SLC50A1 SLC52A2 SLC5A1 SLC60A1 SLC60A2 SLC66A3 SLC67A1 SLC67A1-AS SLC68A1
SLC6A6 SLC71A1 SLC71A2 SLC71A3P SLC75A1 SLC7A1 SLC7A11 SLC7A6OS SLC7A7 SLC9A1 SLC9A4 SLC9A5 SLC9A7 SLC9A8 SLC9B1 SLC9B2 SLC9D1 SLCO2B1 SLCO4A1 SLCO5A1 SLF1 SLF2 SLFN5 SLIRP SLIRP-OT1
SLK SLMAP SLPI SLTM SLX4 SLX4IP SLX9 SMAD1 SMAD2 SMAD3 SMAD4 SMAD5 SMAD6 SMAD7 SMAGP SMAP1 SMAP2 SMARCA2 SMARCA4 SMARCA5 SMARCAD1 SMARCAL1 SMARCC2 SMARCD1 SMARCD2
SMARCE1 SMC1A SMC2 SMC3 SMC5 SMCHD1 SMCO4 SMCR8 SMDT1 SMG5 SMG6 SMG7 SMG8 SMG9 SMIM10L1 SMIM12 SMIM15 SMIM26 SMIM29 SMIM30 SMIM8 SMKR1 SMNDC1 SMPD1 SMPD2
SMPD3 SMPD4 SMU1 SMURF2 SMYD2 SMYD4 SNAI1 SNAP23 SNAP29 SNAP47 SNAPC3 SNAPC4 SNAPC5 SNCAIP SNCG SND1 SNF8 SNIP1 SNRNP200 SNRNP25 SNRNP27 SNRNP35 SNRNP40 SNRNP48 SNRNP70
SNRPA SNRPA1 SNRPB SNRPB2 SNRPC SNRPD1 SNRPD2 SNRPD3 SNRPE SNRPF SNRPG SNUPN SNX1 SNX10 SNX11 SNX12 SNX13 SNX17 SNX18 SNX19 SNX24 SNX25 SNX27 SNX29 SNX3
SNX30 SNX33 SNX7 SNX8 SOCS1 SOCS2 SOCS4 SOCS5 SOCS7 SOD2 SON SORBS1 SORD SORL1 SORT1 SOS1 SOSTDC1 SOWAHB SOWAHC SOX10 SOX12 SOX6 SOX7 SOX9 SP1
SP100 SP110 SP2 SP3 SP4 SP5 SP6 SP7 SPA17 SPAAR SPACA6 SPAG1 SPAG16 SPAG7 SPAG8 SPAG9 SPAM1 SPAST SPATA1 SPATA12 SPATA17 SPATA20 SPATA4 SPATA6L SPATC1L
SPATS2L SPC24 SPC25 SPCS2 SPDEF SPDL1 SPEF1 SPEF2 SPEN SPESP1 SPG11 SPG21 SPG7 SPHK2 SPICE1 SPIN1 SPIN2B SPIN4 SPINDOC SPINT1 SPIRE2 SPNS1 SPNS2 SPNS3 SPON2
SPOPL SPOUT1 SPPL2B SPPL3 SPRED1 SPRED2 SPRING SPRY1 SPRY2 SPRY4 SPRYD3 SPRYD4 SPRYD7 SPSB1 SPSB2 SPSB3 SPTBN1 SPTBN4 SPTLC1 SPTLC2 SPTLC3 SPTSSA SQLE SQOR SQSTM1
SRA1 SRC SRCAP SRCIN1 SRD5A1 SREBF2 SREK1 SREK1IP1 SRF SRFBP1 SRGAP1 SRGAP2 SRGAP2C SRGAP3 SRI SRM SRP14 SRP19 SRP68 SRP9 SRPK1 SRPK2 SRPRA SRPRB SRRD
SRRM1 SRRM2 SRRM3 SRRM5 SRRT SRSF1 SRSF11 SRSF2 SRSF3 SRSF5 SRSF6 SRSF9 SRXN1 SS18 SS18L1 SS18L2 SSBP1 SSBP2 SSBP3 SSC4D SSH1 SSH2 SSH3 SSNA1 SSPN
SSR1 SSR3 SSR4 SSRP1 SSU72 SSX2IP ST13 ST20 ST3GAL1 ST3GAL2 ST3GAL4 ST6GAL2 ST7 STAG1 STAG2 STAM2 STAMBP STAP2 STARD10 STARD13 STARD3NL STARD4 STARD5 STARD6 STARD7
STAT1 STAT2 STAT3 STAT5A STAT6 STAU1 STEAP2 STEAP4 STEEP1 STIL STIM1 STIM2 STIP1 STK10 STK11 STK11IP STK17A STK3 STK31 STK32C STK35 STK36 STK38L STK4 STK40
STKLD1 STMN1 STMN3 STMP1 STOML2 STPG1 STPG4 STRA6 STRAP STRBP STRIP1 STRIP2 STRN STRN4 STT3A STT3B STUB1 STX10 STX16 STX16-NPEPL1 STX18 STX19 STX1B STX3 STX4
STX7 STX8 STXBP1 STXBP3 STXBP4 STXBP5 STYK1 STYX STYXL1 SUB1 SUCLA2 SUCO SUDS3 SUFU SUGCT SUGP1 SUGP2 SUGT1 SULF2 SULT1C2 SULT2B1 SUMF1 SUMO1 SUMO2 SUN1
SUOX SUPT20H SUPT3H SUPT4H1 SUPT5H SUPT7L SUPV3L1 SURF1 SURF2 SURF4 SUSD1 SUV39H2 SVBP SVIL SVIP SWSAP1 SWT1 SYAP1 SYBU SYCE2 SYCE3 SYDE2 SYF2 SYMPK SYNCRIP
SYNE2 SYNGR2 SYNGR4 SYNJ2 SYNRG SYP SYPL1 SYS1 SYS1-DBNDD2 SYT17 SYT7 SYT8 SYTL1 SYTL2 SYVN1 SZRD1 TACC1 TACC2 TACC3 TACO1 TADA1 TADA2B TADA3 TAF10 TAF11
TAF12 TAF13 TAF15 TAF1B TAF1C TAF2 TAF3 TAF4 TAF5 TAF5L TAF6 TAF6L TAF8 TAFA2 TAGLN2 TALDO1 TAMM41 TANC1 TANGO2 TANGO6 TANK TAOK1 TAOK3 TAP1 TARDBP
TARS1 TARS2 TAS1R1 TAS1R3 TASOR2 TASP1 TATDN1 TATDN3 TBC1D1 TBC1D10B TBC1D12 TBC1D13 TBC1D14 TBC1D15 TBC1D16 TBC1D17 TBC1D19 TBC1D2 TBC1D20 TBC1D22A TBC1D22B TBC1D23 TBC1D24 TBC1D31 TBC1D4
TBC1D5 TBC1D8 TBCA TBCB TBCC TBCCD1 TBCD TBCEL TBK1 TBL1X TBL1XR1 TBL2 TBL3 TBP TBPL1 TBX3 TBX6 TCAF2C TCAIM TCEA1 TCERG1 TCF12 TCF19 TCF25 TCF3
TCF7L2 TCHP TCOF1 TCP1 TCP11L1 TCP11L2 TCTN2 TCTN3 TDG TDP1 TDP2 TDRD3 TDRD7 TDRKH TEAD1 TEAD3 TEAD4 TECPR1 TECPR2 TECR TEDC1 TEDC2 TEF TEFM TENM3
TENT2 TENT4B TENT5A TENT5B TEPSIN TERF1 TERF2 TES TESC TESK1 TESK2 TESMIN TEX261 TEX30 TEX38 TFAM TFAP2A TFAP2C TFAP4 TFB2M TFCP2 TFDP1 TFDP2 TFE3 TFEB
TFIP11 TFPT TFRC TGDS TGFA TGFB2 TGFBI TGFBR1 TGFBR2 TGIF1 TGIF2 TGIF2-RAB5IF TGM2 TGOLN2 TGS1 THADA THAP1 THAP10 THAP12 THAP4 THAP5 THAP6 THAP7 THAP8 THAP9
THBS1 THBS4 THEM4 THEM6 THNSL2 THOC1 THOC5 THOC6 THOP1 THRAP3 THSD4 THSD8 THUMPD1 THUMPD3 THYN1 TIAL1 TICAM2 TICRR TIFA TIGD1 TIGD2 TIGD3 TIGD4 TIGD5 TIGD6
TIMCC TIMELESS TIMM10 TIMM10B TIMM13 TIMM17A TIMM17B TIMM21 TIMM22 TIMM23 TIMM29 TIMM44 TIMM50 TIMM8B TIMM9 TIMMDC1 TIMP2 TINAG TINAGL1 TINF2 TIPARP TIPE1 TIPIN TIPRL TJAP1
TJP1 TJP2 TJP3 TK1 TK2 TKFC TLCD2 TLCD3B TLCD4 TLCD4-RWDD3 TLDC2 TLE1 TLE3 TLE4 TLE6 TLL2 TLN1 TLN2 TLNRD1 TLR3 TM2D1 TM2D3 TM4SF1 TM4SF4 TM7SF2
TM7SF3 TM9SF1 TM9SF2 TM9SF4 TMA16 TMA7 TMBIM1 TMBIM4 TMBIM6 TMC4 TMC6 TMC7 TMCC2 TMCO1 TMCO4 TMCO6 TMED1 TMED10 TMED2 TMED7 TMED9 TMEM101 TMEM105 TMEM106B TMEM107
TMEM11 TMEM115 TMEM120A TMEM120B TMEM126A TMEM126B TMEM127 TMEM128 TMEM129 TMEM131 TMEM132A TMEM134 TMEM135 TMEM138 TMEM139 TMEM143 TMEM144 TMEM145 TMEM147 TMEM14A TMEM14B TMEM14C TMEM150B TMEM160 TMEM161A
TMEM161B TMEM165 TMEM167A TMEM167B TMEM17 TMEM170A TMEM170B TMEM171 TMEM175 TMEM179B TMEM18 TMEM181 TMEM183A TMEM184A TMEM184B TMEM184C TMEM185B TMEM186 TMEM187 TMEM198 TMEM201 TMEM203 TMEM204 TMEM205 TMEM208
TMEM209 TMEM214 TMEM216 TMEM217 TMEM218 TMEM219 TMEM222 TMEM223 TMEM230 TMEM232 TMEM234 TMEM237 TMEM238 TMEM242 TMEM243 TMEM245 TMEM248 TMEM25 TMEM256 TMEM256-PLSCR3 TMEM259 TMEM260 TMEM263 TMEM267 TMEM38A
TMEM39A TMEM41A TMEM43 TMEM45A TMEM45B TMEM51 TMEM52 TMEM53 TMEM54 TMEM60 TMEM62 TMEM63A TMEM65 TMEM68 TMEM69 TMEM70 TMEM79 TMEM80 TMEM87A TMEM8B TMEM9 TMEM94 TMEM97 TMOD1 TMOD3
TMPO TMPPE TMPRSS13 TMPRSS4 TMSB10 TMT1B TMTC2 TMTC3 TMTC4 TMUB1 TMX1 TMX2 TMX3 TMX4 TNFAIP1 TNFAIP2 TNFAIP3 TNFAIP8 TNFRSF10A TNFRSF10B TNFRSF11B TNFRSF12A TNFRSF21 TNIK TNIP1
TNIP2 TNK2 TNKS TNKS2 TNNT1 TNPO1 TNPO3 TNRC18 TNRC6B TNRC6C TNS1 TNS2 TNS4 TOB2 TOGARAM1 TOLLIP TOM1L1 TOM1L2 TOMM22 TOMM34 TOMM40 TOMM40L TOMM5 TOMM6 TOMM7
TOMM70 TOP1 TOP2A TOP2B TOP3A TOP3B TOPBP1 TOPORS TOR1A TOR1AIP1 TOR1B TOR2A TOR3A TOR4A TOX4 TP53 TP53BP1 TP53BP2 TP53I13 TP53I3 TP53INP1 TP53TG5 TP73 TPBG TPCN1
TPCN2 TPD52 TPD52L1 TPD52L2 TPGS1 TPK1 TPM1 TPM2 TPM4 TPP1 TPP2 TPR TPRA1 TPRG1L TPRKB TPRN TPST1 TPT1 TPX2 TRA2A TRA2B TRABD2A TRABD2B TRADD TRAF2
TRAF3IP2 TRAF4 TRAF6 TRAF7 TRAFD1 TRAIP TRAJ6 TRAJ7 TRAK1 TRAK2 TRAM1 TRAP1 TRAPPC10 TRAPPC12 TRAPPC13 TRAPPC14 TRAPPC2 TRAPPC2B TRAPPC2L TRAPPC3 TRAPPC4 TRAPPC5 TRAPPC6A TRAPPC6B TRAPPC9
TRBV14 TRBV30 TRDMT1 TRERF1 TREX1 TREX2 TRIAP1 TRIB1 TRIB2 TRIM11 TRIM13 TRIM14 TRIM2 TRIM23 TRIM24 TRIM25 TRIM29 TRIM32 TRIM33 TRIM35 TRIM37 TRIM39 TRIM4 TRIM41 TRIM44
TRIM45 TRIM46 TRIM52 TRIM56 TRIM66 TRIM68 TRIM69 TRIM7 TRIM8 TRIO TRIP10 TRIP12 TRIP13 TRIP4 TRIP6 TRIQK TRIR TRIT1 TRMT1 TRMT10A TRMT10B TRMT10C TRMT11 TRMT112 TRMT13
TRMT1L TRMT2A TRMT44 TRMT5 TRMT6 TRMT61B TRMU TRNAU1AP TRNP1 TROAP TRPC4AP TRPM4 TRPM7 TRPT1 TRUB2 TSACC TSC1 TSC2 TSC22D1 TSC22D2 TSC22D3 TSC22D4 TSEN15 TSEN2 TSEN54
TSFM TSGA10 TSHZ1 TSKU TSLIG1 TSLIG2 TSLIG3A TSLIG3B TSLIG3C TSN TSNAX TSNAX-DISC1 TSNAXIP1 TSPAN1 TSPAN10 TSPAN15 TSPAN17 TSPAN31 TSPAN33 TSPAN4 TSPAN5 TSPO TSPYL1 TSPYL2 TSR1
TSR2 TSR3 TSSC4 TSSK3 TSSK6 TST TSTD1 TSTD2 TTBK2 TTC12 TTC13 TTC14 TTC16 TTC17 TTC19 TTC21A TTC21B TTC23 TTC27 TTC3 TTC31 TTC32 TTC33 TTC39A TTC4
TTC5 TTC6 TTC7A TTC9C TTF1 TTF2 TTI1 TTI2 TTLL1 TTLL11 TTLL12 TTLL13 TTLL4 TTLL5 TTLL6 TTLL7 TTPA TTPAL TTYH1 TTYH3 TUBA1B TUBA4A TUBB2A TUBB2B TUBB4B
TUBG1 TUBGCP3 TUBGCP6 TUFM TUFT1 TULP3 TUSC1 TUSC2 TUT1 TUT7 TVP23B TWF1 TXK TXLNA TXLNG TXN TXNDC11 TXNDC12 TXNDC15 TXNDC16 TXNDC17 TXNDC9 TXNIP TXNL1 TXNL4B
TXNRD1 TXNRD2 TXNRD3 TYK2 TYMP TYMS TYR TYW1 TYW1B TYW3 TYW5 U2AF2 U2SURP UACA UAP1L1 UBA1 UBA2 UBA3 UBA5 UBA52 UBAC1 UBAC2 UBALD1 UBALD2 UBAP2
UBAP2L UBB UBC UBE2A UBE2B UBE2C UBE2D1 UBE2D2 UBE2D3 UBE2F UBE2F-SCLY UBE2G1 UBE2G2 UBE2H UBE2I UBE2J1 UBE2J2 UBE2K UBE2L3 UBE2L5 UBE2M UBE2N UBE2O UBE2Q1 UBE2Q2
UBE2R2 UBE2S UBE2T UBE2V1 UBE2V2 UBE2Z UBE3A UBE3B UBE3C UBE3D UBE4A UBE4B UBFD1 UBIAD1 UBL3 UBL5 UBL7 UBLCP1 UBN1 UBN2 UBOX5 UBP1 UBQLN1 UBQLN2 UBQLN4
UBR2 UBR3 UBR4 UBR5 UBTF UBXN1 UBXN11 UBXN2A UBXN2B UBXN4 UBXN6 UBXN7 UCHL3 UCHL5 UCK1 UCKL1 UCP2 UEVLD UFC1 UFD1 UFL1 UFM1 UFSP1 UFSP2 UGCG
UGDH UGGT2 UGP2 UGT1A10 UGT2B7 UGT8 UHMK1 UHRF1 UHRF2 UIMC1 ULBP3 ULK3 ULK4 UMAD1 UMPS UNC13B UNC13D UNC45A UNC50 UNC5B UNC79 UNC80 UNG UNK UPF2
UPK3BL1 UPP1 UPP2 UQCC1 UQCC2 UQCC3 UQCC4 UQCC5 UQCC6 UQCR10 UQCRC1 UQCRC2 UQCRH UQCRQ URB1 URB2 URGCP URI1 URM1 UROD UROS USB1 USE1 USF1 USF2
USF3 USP1 USP12 USP13 USP14 USP15 USP16 USP19 USP2 USP21 USP22 USP24 USP28 USP3 USP30 USP31 USP32 USP33 USP36 USP37 USP38 USP39 USP4 USP40 USP42
USP43 USP45 USP47 USP48 USP49 USP5 USP53 USP54 USP6NL USP7 USP8 USP9X USPL1 UST UTP11 UTP14A UTP15 UTP18 UTP20 UTP23 UTP25 UTP3 UTP6 UTRN UVRAG
UVSSA UXS1 UXT VAC14 VAMP1 VAMP4 VAMP7 VAMP8 VANGL1 VANGL2 VAPA VAPB VARS1 VARS2 VASH2 VASP VAV2 VAX2 VBP1 VCF1 VCF2 VCL VCP VCPIP1 VCPKMT
VDAC2 VDR VEGFA VEZF1 VEZT VGF VGLL4 VHL VIM VIPAS39 VIPR1 VIRMA VKORC1 VKORC1L1 VMA12 VMA22 VMAC VMP1 VOPP1 VPS11 VPS13B VPS13C VPS13D VPS16 VPS18
VPS25 VPS26B VPS28 VPS29 VPS33A VPS33B VPS35 VPS35L VPS36 VPS37A VPS37B VPS37C VPS37D VPS39 VPS45 VPS4A VPS4B VPS50 VPS51 VPS52 VPS53 VPS72 VPS8 VPS9D1 VRK1
VRK2 VRTN VSIG10 VSIR VSNL1 VTA1 VTI1A VTI1B VWA1 VWA3A VWA7 VWA8 WAC WAPL WARS1 WAS WASF1 WASF2 WASHC2A WASHC2C WASHC4 WASHC5 WASL WBP1 WBP11
WBP1L WBP2 WBP4 WDCP WDFY1 WDFY2 WDFY3 WDHD1 WDPCP WDR11 WDR12 WDR18 WDR19 WDR24 WDR25 WDR27 WDR3 WDR31 WDR35 WDR36 WDR37 WDR41 WDR43 WDR45 WDR45B
WDR46 WDR47 WDR53 WDR55 WDR59 WDR5B WDR6 WDR62 WDR7 WDR70 WDR73 WDR74 WDR75 WDR76 WDR81 WDR83 WDR83OS WDR87 WDR89 WDR90 WDR93 WDTC1 WEE1 WFDC3 WFS1
WHAMM WIPI1 WIZ WLS WNK1 WNK4 WNT10A WNT11 WNT7B WRAP53 WRAP73 WRNIP1 WSB1 WSB2 WTAP WWC1 WWC2 WWC3 WWP1 WWP2 XAB2 XBP1 XIAP XKR6 XKR9
XPC XPNPEP1 XPNPEP3 XPO1 XPO4 XPO6 XPOT XRCC1 XRCC3 XRCC4 XRCC6 XRN1 XRN2 XRRA1 XTBD1 XXYLT1 XYLB YAE1 YAP1 YARS1 YBEY YBX1 YBX3 YDJC YEATS2
YES1 YIF1A YIF1B YIPF1 YIPF2 YIPF3 YIPF4 YIPF6 YJU2 YKT6 YLPM1 YOD1 YPEL1 YPEL2 YPEL5 YTHDC1 YTHDF1 YTHDF2 YTHDF3 YWHAB YWHAE YWHAG YWHAQ YWHAZ YY1
YY1AP1 ZAR1L ZBED11 ZBED4 ZBED5 ZBED6 ZBED8L ZBP1 ZBTB1 ZBTB11 ZBTB17 ZBTB18 ZBTB20 ZBTB24 ZBTB26 ZBTB3 ZBTB32 ZBTB34 ZBTB35 ZBTB37 ZBTB38 ZBTB4 ZBTB40 ZBTB41 ZBTB43
ZBTB45 ZBTB46 ZBTB49 ZBTB5 ZBTB6 ZBTB7A ZBTB7B ZBTB7C ZC2HC1A ZC2HC1C ZC3H10 ZC3H11A ZC3H11D ZC3H12A ZC3H13 ZC3H14 ZC3H15 ZC3H18 ZC3H3 ZC3H6 ZC3H7A ZC3HAV1 ZC3HAV1L ZC3HC1 ZCCHC14
ZCCHC17 ZCCHC2 ZCCHC4 ZCCHC7 ZCCHC8 ZCCHC9 ZCRB1 ZCWPW1 ZDHHC1 ZDHHC12 ZDHHC13 ZDHHC16 ZDHHC17 ZDHHC18 ZDHHC2 ZDHHC20 ZDHHC21 ZDHHC23 ZDHHC3 ZDHHC4 ZDHHC5 ZDHHC6 ZDHHC7 ZDHHC8 ZDHHC9
ZEB1 ZER1 ZFAND1 ZFAND2A ZFAND3 ZFAND4 ZFAND5 ZFAND6 ZFAT ZFHX3 ZFP1 ZFP36 ZFP36L1 ZFP36L2 ZFP62 ZFP69 ZFP90 ZFP91 ZFP91-CNTF ZFPL1 ZFPM1 ZFTA ZFTRAF1 ZFYVE1 ZFYVE19
ZFYVE21 ZFYVE26 ZFYVE27 ZFYVE28 ZFYVE9 ZG16B ZGPAT ZGRF1 ZHX1 ZHX1-C8orf76 ZHX2 ZIC2 ZKSCAN1 ZKSCAN2 ZKSCAN3 ZKSCAN4 ZKSCAN5 ZKSCAN8 ZMAT2 ZMAT5 ZMIZ1 ZMIZ2 ZMPSTE24 ZMYM1 ZMYM2
ZMYM3 ZMYM5 ZMYND12 ZMYND19 ZMYND8 ZNF10 ZNF100 ZNF101 ZNF106 ZNF107 ZNF112 ZNF114 ZNF117 ZNF12 ZNF133 ZNF138 ZNF140 ZNF142 ZNF143 ZNF146 ZNF148 ZNF165 ZNF169 ZNF17 ZNF174
ZNF175 ZNF180 ZNF181 ZNF184 ZNF185 ZNF189 ZNF195 ZNF197 ZNF202 ZNF205 ZNF207 ZNF211 ZNF212 ZNF213 ZNF217 ZNF219 ZNF221 ZNF224 ZNF225 ZNF227 ZNF23 ZNF230 ZNF233 ZNF239 ZNF24
ZNF248 ZNF25 ZNF251 ZNF26 ZNF264 ZNF267 ZNF268 ZNF273 ZNF276 ZNF277 ZNF280C ZNF280D ZNF282 ZNF284 ZNF292 ZNF3 ZNF300 ZNF302 ZNF316 ZNF318 ZNF319 ZNF32 ZNF321P ZNF324 ZNF324B
ZNF326 ZNF329 ZNF331 ZNF335 ZNF337 ZNF33A ZNF34 ZNF350 ZNF354A ZNF354B ZNF367 ZNF383 ZNF384 ZNF397 ZNF398 ZNF408 ZNF41 ZNF410 ZNF416 ZNF417 ZNF419 ZNF425 ZNF430 ZNF431 ZNF432
ZNF433 ZNF436 ZNF438 ZNF44 ZNF440 ZNF441 ZNF443 ZNF446 ZNF449 ZNF45 ZNF451 ZNF460 ZNF48 ZNF484 ZNF485 ZNF487 ZNF488 ZNF497 ZNF500 ZNF501 ZNF503 ZNF506 ZNF507 ZNF511-PRAP1 ZNF512
ZNF513 ZNF514 ZNF516 ZNF517 ZNF519 ZNF524 ZNF526 ZNF543 ZNF544 ZNF546 ZNF547 ZNF552 ZNF555 ZNF556 ZNF558 ZNF562 ZNF563 ZNF564 ZNF565 ZNF57 ZNF572 ZNF574 ZNF575 ZNF576 ZNF579
ZNF580 ZNF581 ZNF584 ZNF585A ZNF585B ZNF586 ZNF587 ZNF587B ZNF589 ZNF592 ZNF593 ZNF597 ZNF598 ZNF600 ZNF608 ZNF609 ZNF614 ZNF616 ZNF621 ZNF622 ZNF623 ZNF627 ZNF628 ZNF638 ZNF639
ZNF644 ZNF646 ZNF649 ZNF653 ZNF654 ZNF668 ZNF669 ZNF672 ZNF675 ZNF680 ZNF684 ZNF687 ZNF689 ZNF691 ZNF692 ZNF695 ZNF696 ZNF697 ZNF7 ZNF70 ZNF700 ZNF703 ZNF707 ZNF709 ZNF714
ZNF718 ZNF721 ZNF738 ZNF74 ZNF740 ZNF746 ZNF747 ZNF749 ZNF75D ZNF76 ZNF764 ZNF765 ZNF766 ZNF768 ZNF77 ZNF770 ZNF773 ZNF774 ZNF775 ZNF776 ZNF778 ZNF782 ZNF783 ZNF784 ZNF785
ZNF786 ZNF787 ZNF789 ZNF79 ZNF791 ZNF8 ZNF800 ZNF805 ZNF81 ZNF814 ZNF816 ZNF821 ZNF823 ZNF827 ZNF830 ZNF837 ZNF839 ZNF84 ZNF841 ZNF846 ZNF860 ZNF862 ZNF865 ZNF891 ZNF91
ZNF92 ZNFX1 ZNHIT1 ZNHIT2 ZNHIT3 ZNHIT6 ZNRD2 ZNRF1 ZNRF2 ZPR1 ZRANB3 ZSCAN12 ZSCAN16 ZSCAN2 ZSCAN20 ZSCAN21 ZSCAN22 ZSCAN25 ZSCAN29 ZSCAN30 ZSCAN32 ZSCAN9 ZSWIM1 ZSWIM3 ZSWIM4
ZSWIM6 ZSWIM7 ZSWIM8 ZSWIM9 ZUP1 ZW10 ZWINT ZXDC ZZEF1 ZZZ3
